hereditary spastic paraplegia 83
Rattus norvegicus, Rat Genome Database disease ontology annotations

A hereditary spastic paraplegia characterized by progressive lower limb spasticity resulting in gait instability that has material basis in homozygous or compound heterozygous mutation in the HPDL gene on chromosome 1p34.1.

Identifier: DOID:0112346
Synonyms: spastic paraplegia 83 autosomal recessive; SPG83
Parent terms: is a autosomal recessive disease; is a hereditary spastic paraplegia
Evidence codes: ISO sequence orthology

Genes annotated directly (1):
- Hpdl (4-hydroxyphenylpyruvate dioxygenase-like): ISO from OMIM; ISO from ClinVar PMID:25741868
